# regulation of diacylglycerol biosynthetic process

Organism: Canis lupus familiaris
Source: Gene Ontology annotations
Aspect: biological process
Evidence codes: IEA electronic annotation

Any process that modulates the frequency, rate or extent of diacylglycerol biosynthetic process.

Genes annotated directly (1):
- AVIL (advillin): involved in, IEA

Identifier: GO:1900480
Synonyms: regulation of diacylglycerol anabolism; regulation of diacylglycerol biosynthesis; regulation of diacylglycerol formation; regulation of diacylglycerol synthesis
Parent terms: is a regulation of lipid biosynthetic process
Regulates: regulates diacylglycerol biosynthetic process
